# UBR2

Organism: Homo sapiens
Source: Enrichr library BioPlex 2017
Set type: proteins that physically interact with the named protein or belong to its complex
Resource: http://bioplex.hms.harvard.edu/

Genes (27):
ASB6, CIMIP4, CRHBP, CROCC, GCFC2, GFAP, HEPACAM2, HS3ST2, HYAL1, INSL5, METTL2A, MRM1, NRP1, NUDT6, NXPH2, PAK5, PAM, PLEKHO2, PLXDC2, PNLIPRP1, PON2, RGS8, SIL1, SMOC1, SOD2,
SPINK2, YJU2B
